Organism: Homo sapiens
Source: ChEA3 tissue library, lymphatic
Content: genes co-expressed with the factor in samples of this tissue

Co-expressed genes (300):
RP5-1000K24.2, KMT2E, USF3, CEP135, NPAT, CNOT4, ZNF506, RP5-1198O20.5, RP11-307A17.2, RP11-386I23.1, ZCCHC7, ZNF141, ZNF681, NDE1, CHD2, YWHAQP5, SLC5A5, KMT2A, BRD10, SMIM31, PHC3, PDE6A, PRRC2C, NPAP1, SETD2,
C12orf42, CYP4F8, PHF3, CA6, ZNF85, PCDHA10, PCDHB1, CCDC174, FOXP1, EFCAB5, CRLF3, NSD3, ZNF490, KIF6, TAF3, MRPS17P1, PRDM2, CTD-2370N5.3, ZNF675, FBXL20, REL, BIRC3, ZNF721, PAPOLG, PIAS1,
AC074019.2, KLC3, SLC19A4P, ZNF92, MEIOC, SYNRG, BNIP3P28, CCR7, HIVEP2, RP11-111M22.2, OLA1P3, JARID2, AL353898.1, RSBN1, KCNA7, TMPRSS11BNL, AGBL4, AP000936.1, AMD1P4, IZUMO2, FOXL2NB, RP11-586D19.1, SLC14A2, CRYBB2P1, ZNF175,
HYKK, PRR19, PLEKHD1, CEACAM22P, TLK1, ZNF708, NIPBL, RC3H1, EP300, ZNF674, NBR2, AGO3, HAP1, DNAJB7, OPRD1, ZNF292, OR7E94P, TRIM38, TUT4, C2orf81, ZNF562, ZBTB25, MOBP, AC010733.5, ATXN7,
SIPA1L1, AC005176.2, GALR1, SBNO1, ASB14, DDX6, THAP2, CFAP97D1, ANKRD45, AL365202.1, TNRC6B, ZNF585A, UGT8, RNF111, RP11-454F8.2, TMEM52B, ZIK1P1, RP11-77H9.1, NPFFR1, PPP5D1P, CTD-2542C24.2, CCDC62, GSTT4, MTCO3P21, ZNF157,
ZNF543, BACH2, FAM193A, SHISAL2A, ZNF253, CATSPERG, ZNF527, RP11-382D8.5, SAG, PSMD10P2, RRP8, BPTF, COA1, ZNF738, HEATR6, TET2, ZNF445, IGHVII-44-3, CD300LD, GSDMA, TAMM41, PCDHA9, ZC3H8, MAS1, KDM7A,
PHLPP2, PRSS40A, KAT6A, ASH1L, RNMT, EMSY, RP11-712B9.6, SPEN, RGS17P1, AL645728.1, INGX, HNRNPA3P15, RP11-44D5.1, ATP5MGL, CACNG8, STPG1, AP1S3, TMEM130, AARD, AF111168.1, ZNF350, CTD-2521M24.4, FAM117B, TMEM156, BOLL,
ELF1, RFX7, DUSP28, NAP1L6P, STAC2, ATP6V0A2, TCEANC2, AC110926.4, JMJD1C, RP11-849H4.2, UBE3D, THAP6, EBLN2, RNF222, RPL7P41, RP11-503N18.5, AC004824.1, AC004824.2, GID4, ARRDC5, ZNF737, ZBTB24, SDE2, FBXO48, MYLK3,
UTY, NCMAP, TMEM105, SH3KBP1, USP37, DDX18, SCAF4, HELB, ZNF284, MTRNR2L6, OPRM1, ANKRD12, RP11-364B6.2, CLIP1, CYP3A43, HIVEP1, RP11-266I3.1, SLC6A20, RUBCN, CCDC66, FLACC1, RP1-34L19.1, NDE1P2, SRSF12, P2RY10,
TRMT10B, SLC52A1, OR7A17, MTRNR2L8, PARP11, L2HGDH, BBIP1, POU5F2, PLA2G2C, USP9YP3, IRGQ, FRRS1L, TM4SF20, MAGEA10, RPS20P22, ARHGAP42P5, NOS1, SESN3, DDX50P1, TYW5, CYP20A1, MTRNR2L11, XRN1, CBL, CCNI,
ARID5B, RFFL, MYCBP2, FOXI3, LRRD1, GPR18, TCEANC, RBM28, AC008686.1, AC016712.1, MED17, SIMC1, PANO1, SLC3A1, RP11-231P20.2, HNRNPA1P54, SLC24A2, NCOA3, RP11-570L14.1, TMEM131L, SLCO1A2, LINC02210, TMEM78, CDK12, RP11-449H3.3,
C4orf36, INTS6, RP11-483G21.3, RP13-130D24.1, TATDN3, NIPAL3, MGC2752, PNLIPP1, LYRM7, ZKSCAN3, ARID4B, RAD54L2, ZNF8, FLJ42102, HINFP, RLF, YAF2, LDHBP1, RP11-804M7.1, CTC-281F24.3, PDE11A, RPL21P8, LRRTM4, RP11-597G23.1, ACBD7

Transcription factor: ZNF430 (zinc finger protein 430)
